# glucuronosyl-N-acetylglucosaminyl-proteoglycan 4-alpha-N-acetylglucosaminyltransferase activity

Organism: Mus musculus
Source: Gene Ontology annotations
Aspect: molecular function
Evidence codes: IC inferred by curator; IDA direct assay; IEA electronic annotation; IGI genetic interaction; ISO sequence orthology; ISS sequence or structural similarity

Catalysis of the reaction: 3-O-{[(1->4)-beta-D-GlcA-(1->4)-alpha-D-GlcNAc](n)-(1->4)-beta-D-GlcA-(1->3)-beta-D-Gal-(1->3)-beta-D-Gal-(1->4)-beta-D-Xyl}-L-seryl-[protein] + UDP-N-acetyl-alpha-D-glucosamine = 3-O-{alpha-D-GlcNAc-[(1->4)-beta-D-GlcA-(1->4)-alpha-D-GlcNAc](n)-(1->4)-beta-D-GlcA-(1->3)-beta-D-Gal-(1->3)-beta-D-Gal-(1->4)-beta-D-Xyl}-L-seryl-[protein] + H+ + UDP.

Genes annotated directly (3):
- Ext1 (exostosin glycosyltransferase 1): contributes to, IEA; ISO | enables, IDA PMID:10639137; IGI with Ext2 (part of heparan sulfate proteoglycan biosynthetic process; occurs in Golgi apparatus) PMID:10639137; IEA; ISO
- Ext2 (exostosin glycosyltransferase 2): enables, IC PMID:10639137; IGI with Ext1 (part of heparan sulfate proteoglycan biosynthetic process; occurs in Golgi apparatus) PMID:10639137; IEA; ISS; 1 more
- Extl1 (exostosin-like glycosyltransferase 1): enables, IEA; ISS; ISO

Identifier: GO:0050508
Synonyms: glucuronosyl-N-acetylglucosaminyl-proteoglycan 4-a-N-acetylglucosaminyltransferase activity
Parent terms: is a acetylglucosaminyltransferase activity
